DNA topoisomerase activity
Schizosaccharomyces pombe, Gene Ontology annotations

Catalysis of the transient cleavage and passage of individual DNA strands or double helices through one another, resulting a topological transformation in double-stranded DNA.

Identifier: GO:0003916
Parent terms: is a nucleic acid conformation isomerase activity; is a catalytic activity, acting on DNA
Child terms with annotated genes: DNA topoisomerase type I (single strand cut, ATP-independent) activity (2); DNA topoisomerase type II (double strand cut, ATP-hydrolyzing) activity (2)
Aspect: molecular function
Evidence codes: IEA electronic annotation

Genes annotated directly (1):
- top3 (DNA topoisomerase III): enables, IEA

Further genes annotated to more specific terms (3):
top1, top2, rec12
